# CAMTA2 (calmodulin binding transcription activator 2)

Organism: Homo sapiens
Source: ChEA3 tissue library, fibroblast
Content: genes co-expressed with the factor in samples of this tissue

Co-expressed genes (300):
ATN1, ZDHHC8, LENG8, BCL9L, ABCA2, MINK1, WDTC1, EHD2, WIZ, SORBS3, MLLT1, TFE3, FBRS, RAI1, ARHGAP23, PACS1, INF2, PLXNB2, COL1A1, ZYX, SYDE1, PIP5K1C, CTIF, ZNF865, DMPK,
GRINA, CNTNAP1, RIPOR1, CIC, DLGAP4, PRKACA, DVL3, LRP10, NLGN2, TMEM184B, SYVN1, ANKRD52, MAP4, MGAT4B, ADCY6, SLC9A1, LTBP3, MYO1C, SPEG, SKI, PPP1R12C, HDAC7, TIMP2, POFUT2, RIN3,
NDST1, PPARD, LRP1, FURIN, CEP170B, FKBP10, SELENON, LAMB2, NUCB1, PIEZO1, CDC42EP1, MAST2, TNRC18, AP2A1, ARHGDIA, PLBD2, MGRN1, SLC38A10, MRC2, ZMIZ2, AC138969.4, LMF2, PPP1R18, NCOR2, SRC,
INPPL1, ULK1, KIRREL1, PLXNA3, RAB5C, TESK1, LASP1, SCAF1, FHIP2B, PLXND1, EML3, CD81, PLXNB3, CIZ1, CHPF2, SDF4, ZFAND3, CTDNEP1, TEAD3, ATF6B, CYB5R3, TMEM214, GLIS2, ENG, ADGRA2,
RAB11FIP3, RAB11FIP5, CNOT12, IGFBP4, MEF2D, SIRPA, TBC1D9B, PPDPF, HSPG2, CTDSP1, RXRB, TRIM8, RUSC2, MARVELD1, TNS2, AKT1S1, TSC22D4, CHPF, GPC1, PEA15, CLIP3, SEC16A, STIM1, CUEDC1, EHBP1L1,
PLPPR2, ZMIZ1, MAP7D1, TGFB1, P4HB, ABL1, CD99L2, DNAJB2, TEX261, GNAI2, TGOLN2, STAT6, PPP6R1, ECE1, ARHGEF17, ANAPC2, TMEM259, SRPRA, GNA11, HNRNPUL2-BSCL2, ATXN2L, CLSTN1, CERCAM, MAPKAPK2, SMPD1,
ZC3H7B, GNB2, COL1A2, MAN2B1, TNS1, PLEKHM2, CD248, NFE2L1, NIBAN2, TTYH3, PLOD1, AP2A2, DLG4, LOXL2, MAN2B2, NPIPA1, ZER1, MGAT1, LZTS2, BCL2L2, MED15, CDC42BPB, NRBP2, PCDHGC3, TOM1L2,
CLPTM1, RAPGEF1, PXN, CTSZ, SLC4A2, OSBPL5, SCYL1, TNFSF12, TMEM240, UBXN6, HDAC10, TNFRSF1A, MYO9B, LAMP1, NFIX, SSC5D, SNX33, TLN1, BET1L, CD151, AGPAT1, DLST, RRBP1, ZBTB47, SLC12A4,
GNA12, CRTC2, SLC39A13, NUMBL, LZTR1, BAHCC1, PPP1R9B, SLC6A9, COL16A1, RING1, PKD1, RARA, TBKBP1, RP11-1212A22.1, ABR, USF2, ERGIC1, FAM20C, GDI1, CSNK1D, RFNG, BMP1, VASN, VPS9D1, SEC61A1,
CTDSP2, KDELR1, EVC, SBNO2, SAMD4B, BTBD2, UBE2Z, KCTD11, POLR2A, TLE5, GPR107, RAB5B, GALNT2, KLHL29, MAFK, MXRA8, ZNF358, IQSEC1, PHF1, PCNX3, RELA, MPRIP, SHC1, COL6A2, COL5A1,
EMILIN1, MEGF8, ARHGEF1, PLOD3, FLNA, KANK2, CALCOCO1, ACADVL, RGP1, TNK2, SCAMP4, BACE1, TMEM127, EFEMP2, ARHGEF25, PNPLA6, PRR12, GSK3A, SH2B1, PSKH1, MARK4, ELF4, C15orf62, TBC1D17, ERF,
RNPEPL1, RUSF1, SLC41A1, PLXNA1, RBCK1, TPRG1L, RASA3, EHD1, DAAM2, EVI5L, P3H3, ATP8B2, ZBTB4, ACTN4, ABTB1, KIFC2, RP11-958N24.1, GBF1, SLC39A7, SCARF2, MYOF, MYL9, OSMR, PTMS, PTPRM
